Organism: Arabidopsis thaliana
Source: miEAA, miRBase Seed family mature

microRNAs (2):
- ath-miR158a-3p
- ath-miR158b

microRNA set: CCCAAAU
